# Fibrin Complement Receptor 3 Signaling Pathway

Organism: Homo sapiens
Source: miEAA, miRPathDB WikiPathways mature

microRNAs (17):
- hsa-miR-133b
- hsa-miR-135a-5p
- hsa-miR-138-5p
- hsa-miR-139-5p
- hsa-miR-146a-5p
- hsa-miR-146b-5p
- hsa-miR-155-5p
- hsa-miR-203a-3p
- hsa-miR-2054
- hsa-miR-206
- hsa-miR-21-5p
- hsa-miR-223-3p
- hsa-miR-34a-5p
- hsa-miR-365a-3p
- hsa-miR-422a
- hsa-miR-451a
- hsa-miR-708-5p
